microRNA set: regulation of cytokinesis
Species: Homo sapiens
Database: miEAA, miRPathDB GO Biological process mature

microRNAs (4):
- hsa-miR-133b
- hsa-miR-192-5p
- hsa-miR-196b-5p
- hsa-miR-215-5p
